Organism: Homo sapiens
Source: miEAA, NPInter precursor

microRNAs (1):
hsa-mir-222

microRNA set: ARL6IP4
